alpha DNA polymerase:primase complex
Caenorhabditis elegans, Gene Ontology annotations

A complex of four polypeptides, comprising large and small DNA polymerase alpha subunits and two primase subunits, which are capable of catalyzing the synthesis of an RNA primer on the lagging strand of replicating DNA and the subsequent synthesis of a small stretch of DNA. The smaller of the two primase subunits alone can catalyze oligoribonucleotide synthesis.

Identifier: GO:0005658
Synonyms: DNA polymerase alpha:primase complex; heterotetrameric polymerase alpha holoenzyme
Parent terms: is a DNA polymerase complex; is a nuclear DNA-directed RNA polymerase complex; part of nuclear replisome
Aspect: cellular component
Evidence codes: IBA biological aspect of ancestor; IEA electronic annotation

Genes annotated directly (5):
- div-1 (DNA polymerase alpha subunit B): part of, IBA
- pri-1 (DNA primase small subunit): part of, IBA; IEA
- pri-2 (DNA primase large subunit): part of, IBA; IEA
- T24C4.5 (DNA primase): part of, IBA; IEA
- twnk-1 (SF4 helicase domain-containing protein): part of, IEA
